Organism: Homo sapiens
Source: Harmonizome dataset KEGG Pathways
Set type: pathway
Association: protein-pathway associations from curated pathways
Measurement: association by literature curation

Genes (47):
AADAT, AASDHPPT, AASS, ACAT1, ACAT2, AKR1B10, ALDH1A3, ALDH1B1, ALDH2, ALDH3A1, ALDH3A2, ALDH7A1, ALDH9A1, BBOX1, DLST, DOT1L, ECHS1, EHHADH, EHMT1, EHMT2, GCDH, HADH, HADHA, HSD17B10, HSD17B4,
HSD3B7, NSD1, OGDH, OGDHL, PIPOX, PLOD1, PLOD2, PLOD3, RDH11, RDH12, RDH13, RDH14, SETD1A, SETD7, SETDB1, SHMT1, SHMT2, SPCS1, SPCS3, SUV39H1, SUV39H2, TMLHE

Gene list: lysine degradation
The chemical reactions and pathways resulting in the breakdown of lysine, 2,6-diaminohexanoic acid. (Gene Ontology, GO_0006554)
Link: http://www.genome.jp/kegg/pathway/hsa/hsa00310.html
